regulation of epithelial to mesenchymal transition
Canis lupus familiaris, Gene Ontology annotations

Any process that modulates the rate, frequency, or extent of epithelial to mesenchymal transition. Epithelial to mesenchymal transition where an epithelial cell loses apical/basolateral polarity, severs intercellular adhesive junctions, degrades basement membrane components and becomes a migratory mesenchymal cell.

Identifier: GO:0010717
Parent terms: is a regulation of cell differentiation
Regulates: regulates epithelial to mesenchymal transition
Child terms with annotated genes: positive regulation of epithelial to mesenchymal transition (31); negative regulation of epithelial to mesenchymal transition (22); regulation of cardiac epithelial to mesenchymal transition (6)
Aspect: biological process
Evidence codes: IEA electronic annotation; ISS sequence or structural similarity

Genes annotated directly (5):
- CTNNB1 (catenin beta 1): involved in, IEA; ISS
- GREM1 (gremlin 1, DAN family BMP antagonist): involved in, IEA
- MAD2L2 (mitotic arrest deficient 2 like 2): involved in, IEA
- QKI (QKI, KH domain containing RNA binding): involved in, IEA; ISS
- SMAD7 (SMAD family member 7): involved in, IEA

Further genes annotated to more specific terms (50):
ACVR1, ALX1, AXIN2, BMP4, BMP7, COL1A1, CRB2, DAB2, DSG2, ENG, EPHA4, EZH2, FBXO11, FERMT2, FOXA1, FOXA2, GSK3B, IL17RD, IL1B, IL6, KAT8, KDM1A, LEF1, LRG1, MTOR,
NOG, NOTCH1, PDPN, PPP2CA, PTEN, RGCC, SDHAF2, SFRP1, SFRP2, SMAD4, SNAI1, SPRED1, SPRED2, SPSB3, TBX20, TCF7L2, TGFB1, TGFB2, TGFB3, TGFBR2, TWIST1, USF3, VASN, WWTR1, ZNF750
